negative regulation of interleukin-2 production (GO:0032703)
Homo sapiens, miEAA, GO Annotations indirect mature

microRNAs (293):
hsa-let-7a-5p, hsa-let-7e-5p, hsa-miR-103a-2-5p, hsa-miR-106a-5p, hsa-miR-106b-5p, hsa-miR-1180-3p, hsa-miR-1203, hsa-miR-1207-5p, hsa-miR-1229-3p, hsa-miR-1238-3p, hsa-miR-124-3p, hsa-miR-1251-3p, hsa-miR-1257, hsa-miR-125a-5p, hsa-miR-125b-1-3p, hsa-miR-125b-5p, hsa-miR-126-5p, hsa-miR-1260a, hsa-miR-1260b, hsa-miR-1273h-5p, hsa-miR-1275, hsa-miR-129-1-3p, hsa-miR-129-2-3p, hsa-miR-129-5p, hsa-miR-1299,
hsa-miR-130a-3p, hsa-miR-130a-5p, hsa-miR-130b-3p, hsa-miR-140-5p, hsa-miR-141-5p, hsa-miR-143-5p, hsa-miR-148a-3p, hsa-miR-148b-3p, hsa-miR-149-3p, hsa-miR-149-5p, hsa-miR-155-5p, hsa-miR-16-5p, hsa-miR-17-3p, hsa-miR-17-5p, hsa-miR-1825, hsa-miR-1827, hsa-miR-183-5p, hsa-miR-184, hsa-miR-186-5p, hsa-miR-188-3p, hsa-miR-18a-5p, hsa-miR-1910-5p, hsa-miR-192-5p, hsa-miR-193b-3p, hsa-miR-19a-3p,
hsa-miR-19a-5p, hsa-miR-19b-3p, hsa-miR-203a-3p, hsa-miR-204-5p, hsa-miR-205-5p, hsa-miR-20a-5p, hsa-miR-20b-5p, hsa-miR-21-5p, hsa-miR-210-3p, hsa-miR-214-3p, hsa-miR-215-5p, hsa-miR-221-5p, hsa-miR-222-3p, hsa-miR-222-5p, hsa-miR-2278, hsa-miR-23a-3p, hsa-miR-23b-3p, hsa-miR-23c, hsa-miR-24-3p, hsa-miR-25-3p, hsa-miR-26b-5p, hsa-miR-27a-3p, hsa-miR-27b-3p, hsa-miR-29a-3p, hsa-miR-29b-3p,
hsa-miR-301a-3p, hsa-miR-301b-3p, hsa-miR-302a-5p, hsa-miR-302c-3p, hsa-miR-30b-3p, hsa-miR-30c-1-3p, hsa-miR-30c-2-3p, hsa-miR-31-5p, hsa-miR-3122, hsa-miR-3127-5p, hsa-miR-3152-5p, hsa-miR-3156-3p, hsa-miR-3175, hsa-miR-3185, hsa-miR-3198, hsa-miR-328-3p, hsa-miR-335-3p, hsa-miR-335-5p, hsa-miR-346, hsa-miR-3609, hsa-miR-3616-5p, hsa-miR-3619-5p, hsa-miR-3622b-5p, hsa-miR-3658, hsa-miR-3660,
hsa-miR-3666, hsa-miR-3677-5p, hsa-miR-3679-3p, hsa-miR-3680-5p, hsa-miR-3688-3p, hsa-miR-3689a-3p, hsa-miR-3689b-3p, hsa-miR-3689c, hsa-miR-374a-5p, hsa-miR-375-3p, hsa-miR-377-3p, hsa-miR-382-5p, hsa-miR-3913-5p, hsa-miR-3918, hsa-miR-3944-5p, hsa-miR-409-3p, hsa-miR-412-3p, hsa-miR-421, hsa-miR-4291, hsa-miR-4294, hsa-miR-4295, hsa-miR-4309, hsa-miR-4317, hsa-miR-4446-3p, hsa-miR-4447,
hsa-miR-4464, hsa-miR-4472, hsa-miR-4477a, hsa-miR-4481, hsa-miR-4493, hsa-miR-450a-1-3p, hsa-miR-4524a-3p, hsa-miR-4525, hsa-miR-4526, hsa-miR-454-3p, hsa-miR-455-3p, hsa-miR-4635, hsa-miR-4653-3p, hsa-miR-4656, hsa-miR-4659a-3p, hsa-miR-4659b-3p, hsa-miR-4665-5p, hsa-miR-4666a-5p, hsa-miR-4667-3p, hsa-miR-4670-3p, hsa-miR-4676-5p, hsa-miR-4680-3p, hsa-miR-4709-3p, hsa-miR-4712-3p, hsa-miR-4719,
hsa-miR-4723-5p, hsa-miR-4728-5p, hsa-miR-4729, hsa-miR-4745-5p, hsa-miR-4748, hsa-miR-4763-3p, hsa-miR-4766-5p, hsa-miR-4768-5p, hsa-miR-4777-5p, hsa-miR-4782-5p, hsa-miR-4795-3p, hsa-miR-4798-3p, hsa-miR-485-3p, hsa-miR-490-3p, hsa-miR-493-3p, hsa-miR-495-3p, hsa-miR-5007-5p, hsa-miR-5008-3p, hsa-miR-5010-5p, hsa-miR-505-3p, hsa-miR-505-5p, hsa-miR-506-5p, hsa-miR-5093, hsa-miR-513a-5p, hsa-miR-516b-5p,
hsa-miR-518d-5p, hsa-miR-518e-5p, hsa-miR-518f-5p, hsa-miR-5193, hsa-miR-519a-3p, hsa-miR-519a-5p, hsa-miR-519b-3p, hsa-miR-519b-5p, hsa-miR-519c-3p, hsa-miR-519c-5p, hsa-miR-519d-3p, hsa-miR-520c-5p, hsa-miR-520f-3p, hsa-miR-520g-3p, hsa-miR-520g-5p, hsa-miR-520h, hsa-miR-522-5p, hsa-miR-523-5p, hsa-miR-526a-5p, hsa-miR-526b-3p, hsa-miR-539-3p, hsa-miR-548ae-3p, hsa-miR-548ah-3p, hsa-miR-548ah-5p, hsa-miR-548aj-3p,
hsa-miR-548aj-5p, hsa-miR-548am-3p, hsa-miR-548aq-3p, hsa-miR-548f-5p, hsa-miR-548g-5p, hsa-miR-548j-3p, hsa-miR-548m, hsa-miR-548x-3p, hsa-miR-548x-5p, hsa-miR-5582-3p, hsa-miR-5680, hsa-miR-5688, hsa-miR-569, hsa-miR-5692a, hsa-miR-5698, hsa-miR-5700, hsa-miR-5706, hsa-miR-573, hsa-miR-575, hsa-miR-580-5p, hsa-miR-586, hsa-miR-605-3p, hsa-miR-6077, hsa-miR-6089, hsa-miR-6126,
hsa-miR-6134, hsa-miR-615-3p, hsa-miR-625-5p, hsa-miR-6504-3p, hsa-miR-6507-5p, hsa-miR-6513-5p, hsa-miR-660-3p, hsa-miR-670-3p, hsa-miR-6719-3p, hsa-miR-6721-5p, hsa-miR-6730-3p, hsa-miR-6731-5p, hsa-miR-6735-3p, hsa-miR-6737-3p, hsa-miR-6754-3p, hsa-miR-6755-3p, hsa-miR-6778-3p, hsa-miR-6779-5p, hsa-miR-6780a-3p, hsa-miR-6780a-5p, hsa-miR-6785-5p, hsa-miR-6788-5p, hsa-miR-6791-3p, hsa-miR-6793-5p, hsa-miR-6795-3p,
hsa-miR-6798-5p, hsa-miR-6799-5p, hsa-miR-6808-5p, hsa-miR-6818-5p, hsa-miR-6826-3p, hsa-miR-6829-3p, hsa-miR-6832-3p, hsa-miR-6833-3p, hsa-miR-6836-3p, hsa-miR-6837-3p, hsa-miR-6853-3p, hsa-miR-6856-3p, hsa-miR-6868-5p, hsa-miR-6870-3p, hsa-miR-6870-5p, hsa-miR-6873-3p, hsa-miR-6875-3p, hsa-miR-6878-3p, hsa-miR-6883-5p, hsa-miR-6885-3p, hsa-miR-6887-3p, hsa-miR-6888-5p, hsa-miR-6889-3p, hsa-miR-6893-5p, hsa-miR-7-1-3p,
hsa-miR-7-2-3p, hsa-miR-7106-5p, hsa-miR-7111-5p, hsa-miR-7157-3p, hsa-miR-761, hsa-miR-766-3p, hsa-miR-8073, hsa-miR-8085, hsa-miR-887-5p, hsa-miR-892c-5p, hsa-miR-9-5p, hsa-miR-922, hsa-miR-92a-2-5p, hsa-miR-92a-3p, hsa-miR-93-5p, hsa-miR-940, hsa-miR-942-5p, hsa-miR-9500
